Cleft velum
Homo sapiens, Orphanet rare diseases and associated genes

Cleft velum is a fissure type embryopathy that affects in varying degrees the soft palate.

Identifier: ORPHA:99772
Parent terms: is a Cleft palate

Associated genes (2):
- GRHL3 (grainyhead like transcription factor 3): major susceptibility factor, PMID:27018472 PMID:27018475
- UBB (ubiquitin B): candidate gene tested, (not yet assessed) PMID:17468296
